DNA binding
Aspergillus nidulans FGSC A4, Gene Ontology annotations

Any molecular function by which a gene product interacts selectively and non-covalently with DNA (deoxyribonucleic acid).

Identifier: GO:0003677
Parent terms: is a nucleic acid binding
Child terms with annotated genes: DNA secondary structure binding (8); damaged DNA binding (28); double-stranded DNA binding (254); single-stranded DNA binding (47); DNA binding, bending (2); chromatin DNA binding (9); sequence-specific DNA binding (294); DNA end binding (1); G-quadruplex DNA binding (5); flap-structured DNA binding (2)
Aspect: molecular function
Evidence codes: IBA biological aspect of ancestor; IDA direct assay; IEA electronic annotation; IMP mutant phenotype

Genes annotated directly (6):
- ANID_20006 (LAGLIDADG endonuclease): enables, IDA PMID:12654010; IDA PMID:12758073
- alcR: enables, IDA PMID:10656785; IDA PMID:11566132
- hapE (CCAAT-binding factor complex subunit HapE): enables, IDA PMID:9858535; IMP PMID:9858535; IEA
- ANIA_02016 (protein amyR): enables, IDA PMID:11515540; IDA PMID:20471587; IEA
- flbB (protein flbB): enables, IDA PMID:19656299
- ANIA_06252 (DNA-directed RNA polymerase II core subunit RPB3): enables, IEA | contributes to, IEA

Genes annotated directly: enables, IEA (479):
acuM, adaB, aflR, afoA, amdR, amdX, ANIA_00026, ANIA_00040, ANIA_00094, ANIA_00096, ANIA_00119, ANIA_00153, ANIA_00162, ANIA_00197, ANIA_00202, ANIA_00223, ANIA_00228, ANIA_00253, ANIA_00321, ANIA_00333, ANIA_00364, ANIA_00388, ANIA_00486, ANIA_00507, ANIA_00533,
ANIA_00568, ANIA_00582, ANIA_00619, ANIA_00718, ANIA_00742, ANIA_00752, ANIA_00809, ANIA_00835, ANIA_00853, ANIA_00863, ANIA_00885, ANIA_00902, ANIA_00928, ANIA_00937, ANIA_01077, ANIA_01183, ANIA_01217, ANIA_01231, ANIA_01237, ANIA_01267, ANIA_01303, ANIA_01402, ANIA_01406, ANIA_01435, ANIA_01518,
ANIA_01536, ANIA_01569, ANIA_01584, ANIA_01641, ANIA_01678, ANIA_01690, ANIA_01729, ANIA_01736, ANIA_01820, ANIA_01824, ANIA_01829, ANIA_01848, ANIA_01893, ANIA_01906, ANIA_01924, ANIA_01927, ANIA_01962, ANIA_02009, ANIA_02020, ANIA_02025, ANIA_02036, ANIA_02087, ANIA_02122, ANIA_02135, ANIA_02136,
ANIA_02141, ANIA_02241, ANIA_02270, ANIA_02283, ANIA_02296, ANIA_02324, ANIA_02354, ANIA_02367, ANIA_02375, ANIA_02382, ANIA_02415, ANIA_02422, ANIA_02491, ANIA_02553, ANIA_02597, ANIA_02615, ANIA_02644, ANIA_02650, ANIA_02667, ANIA_02672, ANIA_02677, ANIA_02725, ANIA_02747, ANIA_02763, ANIA_02780,
ANIA_02782, ANIA_02785, ANIA_02826, ANIA_02839, ANIA_02852, ANIA_02854, ANIA_02905, ANIA_02944, ANIA_02969, ANIA_03035, ANIA_03050, ANIA_03075, ANIA_03108, ANIA_03137, ANIA_03144, ANIA_03154, ANIA_03217, ANIA_03269, ANIA_03280, ANIA_03290, ANIA_03300, ANIA_03356, ANIA_03369, ANIA_03385, ANIA_03391,
ANIA_03433, ANIA_03501, ANIA_03502, ANIA_03506, ANIA_03546, ANIA_03549, ANIA_03619, ANIA_03629, ANIA_03637, ANIA_03650, ANIA_03667, ANIA_03683, ANIA_03684, ANIA_03753, ANIA_03768, ANIA_03769, ANIA_03797, ANIA_03835, ANIA_03863, ANIA_03868, ANIA_03890, ANIA_03900, ANIA_03911, ANIA_03933, ANIA_03944,
ANIA_03947, ANIA_03986, ANIA_04001, ANIA_04013, ANIA_04021, ANIA_04096, ANIA_04118, ANIA_04123, ANIA_04175, ANIA_04185, ANIA_04187, ANIA_04247, ANIA_04269, ANIA_04343, ANIA_04486, ANIA_04489, ANIA_04521, ANIA_04524, ANIA_04527, ANIA_04555, ANIA_04570, ANIA_04606, ANIA_04618, ANIA_04626, ANIA_04736,
ANIA_04744, ANIA_04758, ANIA_04773, ANIA_04785, ANIA_04789, ANIA_04821, ANIA_04837, ANIA_04883, ANIA_04933, ANIA_04972, ANIA_04985, ANIA_05040, ANIA_05052, ANIA_05070, ANIA_05077, ANIA_05118, ANIA_05170, ANIA_05182, ANIA_05216, ANIA_05220, ANIA_05259, ANIA_05274, ANIA_05279, ANIA_05294, ANIA_05299,
ANIA_05390, ANIA_05405, ANIA_05406, ANIA_05412, ANIA_05431, ANIA_05498, ANIA_05533, ANIA_05546, ANIA_05609, ANIA_05617, ANIA_05620, ANIA_05651, ANIA_05691, ANIA_05775, ANIA_05806, ANIA_05808, ANIA_05859, ANIA_05870, ANIA_05892, ANIA_05924, ANIA_05955, ANIA_05992, ANIA_06015, ANIA_06030, ANIA_06069,
ANIA_06070, ANIA_06091, ANIA_06114, ANIA_06129, ANIA_06173, ANIA_06186, ANIA_06218, ANIA_06300, ANIA_06322, ANIA_06392, ANIA_06396, ANIA_06430, ANIA_06554, ANIA_06558, ANIA_06667, ANIA_06684, ANIA_06707, ANIA_06715, ANIA_06728, ANIA_06733, ANIA_06747, ANIA_06759, ANIA_06762, ANIA_06788, ANIA_06827,
ANIA_06832, ANIA_06837, ANIA_06846, ANIA_06878, ANIA_06884, ANIA_06889, ANIA_07061, ANIA_07072, ANIA_07118, ANIA_07163, ANIA_07189, ANIA_07190, ANIA_07223, ANIA_07325, ANIA_07332, ANIA_07342, ANIA_07343, ANIA_07346, ANIA_07376, ANIA_07379, ANIA_07423, ANIA_07434, ANIA_07439, ANIA_07507, ANIA_07508,
ANIA_07584, ANIA_07592, ANIA_07596, ANIA_07609, ANIA_07742, ANIA_07776, ANIA_07788, ANIA_07867, ANIA_07919, ANIA_07921, ANIA_07923, ANIA_07942, ANIA_07951, ANIA_07971, ANIA_07994, ANIA_08064, ANIA_08079, ANIA_08103, ANIA_08111, ANIA_08125, ANIA_08129, ANIA_08161, ANIA_08164, ANIA_08177, ANIA_08201,
ANIA_08205, ANIA_08211, ANIA_08274, ANIA_08298, ANIA_08345, ANIA_08355, ANIA_08357, ANIA_08377, ANIA_08391, ANIA_08426, ANIA_08431, ANIA_08441, ANIA_08447, ANIA_08460, ANIA_08469, ANIA_08473, ANIA_08506, ANIA_08509, ANIA_08529, ANIA_08535, ANIA_08590, ANIA_08596, ANIA_08636, ANIA_08645, ANIA_08655,
ANIA_08666, ANIA_08713, ANIA_08732, ANIA_08735, ANIA_08753, ANIA_08778, ANIA_08858, ANIA_08885, ANIA_08894, ANIA_08902, ANIA_08916, ANIA_08918, ANIA_08930, ANIA_08938, ANIA_08949, ANIA_08973, ANIA_09013, ANIA_09025, ANIA_09026, ANIA_09043, ANIA_09047, ANIA_09050, ANIA_09059, ANIA_09092, ANIA_09117,
ANIA_09120, ANIA_09132, ANIA_09141, ANIA_09147, ANIA_09292, ANIA_09328, ANIA_09373, ANIA_09395, ANIA_09436, ANIA_09458, ANIA_09467, ANIA_09516, ANIA_09538, ANIA_10083, ANIA_10103, ANIA_10105, ANIA_10120, ANIA_10128, ANIA_10145, ANIA_10192, ANIA_10262, ANIA_10294, ANIA_10300, ANIA_10316, ANIA_10331,
ANIA_10334, ANIA_10384, ANIA_10423, ANIA_10432, ANIA_10463, ANIA_10467, ANIA_10470, ANIA_10491, ANIA_10497, ANIA_10504, ANIA_10517, ANIA_10541, ANIA_10543, ANIA_10548, ANIA_10550, ANIA_10597, ANIA_10600, ANIA_10606, ANIA_10623, ANIA_10638, ANIA_10659, ANIA_10670, ANIA_10679, ANIA_10755, ANIA_10775,
ANIA_10789, ANIA_10855, ANIA_10897, ANIA_10906, ANIA_10910, ANIA_10911, ANIA_10912, ANIA_10957, ANIA_10961, ANIA_10976, ANIA_10978, ANIA_10979, ANIA_11003, ANIA_11093, ANIA_11098, ANIA_11099, ANIA_11112, ANIA_11165, ANIA_11169, ANIA_11183, ANIA_11185, ANIA_11195, ANIA_11212, ANIA_11216, ANIA_11222,
ANIA_11228, ANIA_11406, ANIA_11793, ANIA_11818, ANIA_12314, ANIA_13001, areA, asqA, atrR, cef1, chl1, clcA, cyn1, dbaA, facB, farA, farB1, fen1, flbD, hapB, hhfA, hhfB, hhoA, hhtA, htaA,
htz1, hxnR, ino80, ku70, ku80, mac1, MAT1, MAT2, mbf1, mdpE, mph1, mpt, mus81, nirA, pacG, pin4, pob3, pol2, prtT, qutA, rlmA, rpc82, sclB, spt6, stuA,
tbpA, uaY, uvsH, xlnR

Genes annotated directly: enables, IBA (18):
AN3737 ANIA_00387 ANIA_01024 ANIA_01255 ANIA_01956 ANIA_02963 ANIA_03473 ANIA_04229 ANIA_05995 ANIA_06054 ANIA_06638 ANIA_07905 ANIA_10043 ANIA_10590 ANIA_10917 ANIA_11044 ctf18 tof1

Genes annotated directly: enables, IBA; IEA (31):
- ANIA_00532 (uncharacterized protein)
- ANIA_00669 (uncharacterized protein)
- ANIA_00826 (uncharacterized protein)
- ANIA_00975 (uncharacterized protein)
- ANIA_01929 (putative chromatin remodeling complex subunit (Rsc9))
- ANIA_02278 (putative RSC complex subunit (Sth1))
- ANIA_02291 (uncharacterized protein)
- ANIA_02732 (uncharacterized protein)
- ANIA_02973 (DEAD/DEAH box helicase)
- ANIA_03047 (uncharacterized protein)
- ANIA_03478 (uncharacterized protein)
- ANIA_03760 (LYAR-type C2HC zinc finger protein)
- ANIA_04077 (DNA-binding domain-containing protein)
- ANIA_04877 (uncharacterized protein)
- ANIA_05233 (uncharacterized protein)
- ANIA_05334 (uncharacterized protein)
- ANIA_05643 (putative SNF2 family helicase/ATPase)
- ANIA_06156 (transposase)
- ANIA_06303 (replication factor C subunit 1)
- ANIA_06559 (uncharacterized protein)
- ANIA_07516 (uncharacterized protein)
- ANIA_08014 (ATP dependent DNA ligase domain protein)
- ANIA_08259 (putative meiosis-specific topoisomerase Spo11)
- ANIA_08717 (uncharacterized protein)
- ANIA_08788 (uncharacterized protein)
- ANIA_09495 (uncharacterized protein)
- ANIA_10443 (putative pre-mRNA splicing factor)
- ANIA_10457 (uncharacterized protein)
- ANIA_11091 (uncharacterized protein)
- htbA
- lig4

Further genes annotated to more specific terms (183):
ANIA_06298, ANIA_00126, ANIA_05903, sebA, ANIA_01521, ANIA_05115, ANIA_06678, csn12, ANIA_02748, ANIA_01997, ANIA_04239, ANIA_05598, ANIA_01254, ANIA_04678, ANIA_04361, ANIA_03372, ANIA_01812, ANIA_01282, ANIA_01494, ANIA_04161, znfA, hapX, ANIA_05966, ANIA_02652, ANIA_10621,
ANIA_09293, clf1, ANIA_05112, ANIA_04797, ANIA_06891, ANIA_01479, ANIA_02487, ace2, ANIA_04365, ANIA_00802, ANIA_03074, napA, ANIA_02304, ANIA_10771, sudA, basR, ANIA_10132, ANIA_03909, msh3, ANIA_07015, ANIA_07170, rad14, ANIA_04519, ANIA_01649, ANIA_06977,
ANIA_02417, ANIA_00816, ANIA_01298, ANIA_07661, ANIA_02957, steA, ANIA_01265, ANIA_03451, ANIA_03834, ANIA_02188, ded1, ANIA_06240, ANIA_02847, atfB, ANIA_06578, ANIA_08663, ANIA_04265, ANIA_04861, acuK, ANIA_07714, ANIA_03116, ANIA_01028, ANIA_08271, ANIA_00604, ANIA_01843,
ANIA_04263, ANIA_10072, ANIA_10962, abaA, radC, ANIA_00260, ANIA_05921, ANIA_03446, ANIA_03367, ANIA_06446, ANIA_02139, nsdD, ANIA_03533, ANIA_08742, ANIA_10415, ANIA_05583, ANIA_06706, ANIA_02718, sld2, ANIA_00825, ANIA_05420, hsp60, cbfA, ANIA_00310, cpcA,
ANIA_02526, ANIA_06503, ANIA_01564, ANIA_07723, ANIA_07143, ANIA_05337, ANIA_00556, ANIA_02956, ANIA_05218, ANIA_05003, ANIA_04900, ANIA_10059, lreB, ANIA_02933, ANIA_06316, ace1, ANIA_05676, abp2, ANIA_00437, ANIA_04331, ANIA_06295, ANIA_03373, acoA, kapC, rsmA,
ANIA_03062, ANIA_09399, pif1, ANIA_01219, skpA, nctB, ANIA_10501, ANIA_07580, sreA, ANIA_01207, ANIA_02637, ANIA_00647, pim1, ANIA_06682, ANIA_10555, toa2, nctA, ANIA_11118, atfA, ANIA_03761, ANIA_00360, ANIA_06790, ANIA_05659, ANIA_04949, spt4,
ANIA_08772, ANIA_00872, ANIA_08035, ANIA_08643, ANIA_01114, ANIA_01599, ANIA_05476, ANIA_03693, creA, ANIA_08092, ANIA_06583, ANIA_00680, ANIA_06221, ANIA_04720, ANIA_04959, ANIA_02811, ANIA_06575, ANIA_04878, ANIA_10322, ANIA_01708, srrA, clrD, ANIA_01842, ANIA_00951, brlA,
ANIA_00219, crzA, lreA, apdR, ANIA_09360, alkA, ANIA_06998, ANIA_08088
